regulation of ceramide biosynthetic process (GO:2000303)
Drosophila melanogaster, FlyEnrichr library GO Biological Process GeneRIF Predicted zscore

Set type: genes predicted for the term from their co-expression with genes already linked to it

Genes (72):
- Hr96 (Hormone receptor-like in 96)
- Exo84 (Exocyst 84)
- Vps2 (Vacuolar protein sorting 2)
- Pat1 (Protein interacting with APP tail-1)
- cpa (capping protein alpha)
- pes (peste)
- Prestin (prestin)
- Adgf-A (Adenosine deaminase-related growth factor A)
- PGRP-LF (Peptidoglycan recognition protein LF)
- Graf (GTPase regulator associated with FAK)
- spg (sponge)
- Jra (Jun-related antigen)
- egr (eiger)
- MTF-1 (Metal response element-binding Transcription Factor-1)
- LKRSDH (Lysine ketoglutarate reductase/saccharopine dehydrogenase)
- SLC22A (SLC22A family member)
- Su(dx) (Suppressor of deltex)
- p38a (p38a MAP kinase)
- Apc (APC-like)
- Gale (UDP-galactose 4'-epimerase)
- l(2)gd1 (lethal (2) giant discs 1)
- Rop (Ras opposite)
- Rab6 (Rab6)
- imd (immune deficiency)
- Cog7 (Component of oligomeric golgi complex 7)
- Cyp6u1 (Cytochrome P450 6u1)
- CHMP2B (Charged multivesicular body protein 2b)
- gzl (godzilla E3 ubiquitin protein ligase)
- Sec5 (Secretory 5)
- Swip-1 (Swiprosin-1)
- C1GalTA (Core 1 Galactosyltransferase A)
- Rab5 (Rab5)
- Pi3K59F (Phosphatidylinositol 3-kinase 59F)
- PPO3 (Prophenoloxidase 3)
- Ire1 (Inositol-requiring enzyme-1)
- Rip11 (Rab11 interacting protein)
- Idgf3 (Imaginal disc growth factor 3)
- Opa1 (Optic atrophy 1)
- GM130 (Golgi matrix protein 130 kD)
- Sara (Smad anchor for receptor activation)
- gammaCOP (Coat Protein (coatomer) gamma)
- HDAC4 (Histone deacetylase 4)
- cindr (CIN85 and CD2AP related)
- C3G (C3G guanyl-nucleotide exchange factor)
- Spn42Da (Serpin 42Da)
- Ilp6 (Insulin-like peptide 6)
- Madm (MLF1-adaptor molecule)
- Stam (Signal transducing adaptor molecule)
- subdued (subdued)
- Rel (Relish)
- Vha100-1 (Vacuolar H[+] ATPase 100kD subunit 1)
- Synj (Synaptojanin)
- Cdk5 (Cyclin-dependent kinase 5)
- Vps16A (Vacuolar protein sorting 16A)
- EndoGI (Endonuclease G inhibitor)
- Gpat4 (Glycerol-3-phosphate acyltransferase 4)
- Sec6 (Secretory 6)
- puc (puckered)
- Mkk4 (MAP kinase kinase 4)
- CG5961 (uncharacterized protein)
- SCAR (SCAR)
- Dark (Death-associated APAF1-related killer)
- crq (croquemort)
- Myo31DF (Myosin 31DF)
- Hrs (Hepatocyte growth factor regulated tyrosine kinase substrate)
- cathD (cathepsin D)
- Klp64D (Kinesin-like protein at 64D)
- scf (supercoiling factor)
- Strica (Ser/Thr-rich caspase)
- Uvrag (UV-resistance associated gene)
- SREBP (Sterol regulatory element binding protein)
- pigs (pickled eggs)
